GO term: phosphatidylcholine floppase activity
Species: Candida tropicalis MYA-3404
Database: Gene Ontology annotations
Description: Catalysis of the movement of phosphatidylcholine from the cytosolic to the exoplasmic leaflet of a membrane, using energy from the hydrolysis of ATP.
Identifier: GO:0090554
Synonyms: phosphatidylcholine floppase activity (cytosolic to exoplasmic leaflet)
Parent terms: is a phosphatidylcholine intramembrane carrier activity; is a floppase activity
Aspect: molecular function
Evidence codes: IEA electronic annotation

Genes annotated directly (2):
- CTRG_02336 (multidrug resistance protein CDR1): enables, IEA
- CTRG_02606 (pleiotropic drug resistance family ABC transporter): enables, IEA
